LOU-NH91
Homo sapiens, Harmonizome dataset COSMIC Cell Line Gene Mutation Profiles

disease: carcinoma, squamous cell (Cell Line Ontology, CLO_0007376)

Set type: cell line
Association: gene-cell line associations by mutation of gene in cell line
Measurement: gene mutation by data aggregation

Genes (260):
BCO2, ATAD3B, NRP1, CUL3, TYRP1, PTK2B, ADGRL2, BEND2, RFT1, SHANK2-AS3, LNX1, APEX1, EBF3, RBP4, BRWD1, SLC8A1, LATS1, FHL1, LRRIQ1, KRTAP5-7, PICK1, LRIT1, EIF2AK4, DSCAML1, NF2,
UGT3A1, ZMYM3, ZNF236, CLTC, CFHR3, SLCO4C1, ANKRD36C, HLA-C, CPA1, GRPR, RAPGEF3, GYG1, MUC21, CASP8AP2, SLC2A11, PLEC, FAT2, ABI3BP, CACHD1, HBS1L, XRCC5, TP53, ELAVL2, TMEM131L, CMTM4,
VPS13D, TANGO6, MPHOSPH10, FNDC8, POLK, AKAP9, MED14, PKHD1L1, IMMT, ADNP, PRDM4, FBXO48, CNOT4, DNAH7, CKAP5, RTL3, LRRC30, TAS2R16, TMEM255A, ZAR1L, SGIP1, L3MBTL3, MYH8, ABCA12, MTRF1L,
PCSK1, KMT2C, XPOT, CCDC30, RB1, ADGRG4, AP2M1, METTL17, ARHGEF2, HMOX2, RNF103, SMR3A, SCG3, MYEOV, IDS, SLC16A3, INF2, ADAM11, ADAMTSL2, SLC12A9, SESN2, PATJ, MLST8, LUZP4, CREBBP,
PWWP3B, TRPC3, GCDH, VCAN, B3GNT4, GABRR2, S100Z, ARHGAP6, SNRPD2, HABP2, PREX2, TRIM3, MARVELD3, BCHE, SLC8A2, PRB2, SPEF2, BAG1, PTPRCAP, ALPK3, CALD1, IQGAP3, HPS3, CHST2, PKDREJ,
ZNF638, IRF2BPL, RNH1, ALG11, DOK1, HTR2B, PLXNB1, MIEF2, SMPDL3B, ZNF385A, TRPV2, HAO2, MED10, C1QTNF12, TSPAN6, HCFC1, TNIK, AUTS2, HARS2, DHX38, TMCC2, ACIN1, ZNF680, SPTBN5, PRRG1,
EBF4, DHX37, TMOD4, GLRX2, TAS2R5, ZPBP, TOP2B, USP6, WNK3, EP300, ATP6V1B2, CCDC40, ATP11B, DCSTAMP, NLRX1, MTMR2, NIBAN1, ANK1, RDH8, TEP1, GABRA4, GPRIN2, FLNB, ATPSCKMT, RGP1,
RNF34, RPS6KA4, KRTAP10-7, EME2, F10, BRSK1, DYNC1LI1, NTRK3, GJA10, STK10, GARS1, ATF7IP, MAGEA3, PI4K2A, CNTNAP2, NOX1, BBOX1, MAPK8IP3, NLRC5, ZNF20, MTMR4, THSD7A, XKR6, LMTK2, EGFR,
MUC4, NAMPTP1, REEP2, PDIA2, MAGEB17, GPR155, AFF4, PLEK, EBF1, CADPS2, TMEM67, ATP9B, MTARC1, SLCO1C1, HOGA1, HOXA2, FBN1, FAM133A, RSPH6A, SSR2, BRAT1, KCNC1, PLK2, ERH, PIK3CA,
CCR1, RBM6, MFSD11, DOK7, ADCK1, SLC6A8, NCKAP5, MYLK3, UNC80, FNTB, ARID2, TMEM232, CEP112, GRIA2, PRB1, SNX19, MIA2, MACF1, RBMS3, CLCA4, DACH1, MGA, COL24A1, EMD, SLC6A5,
IFNA1, OTUD4P1, DMD, COG1, SEMA6D, STARD13, TMPRSS11F, ST6GALNAC1, IGSF22, TAFAZZIN
